# protein-cysteine S-myristoyltransferase activity

Organism: Homo sapiens
Source: Gene Ontology annotations
Aspect: molecular function
Evidence codes: EXP inferred from experiment; IEA electronic annotation; ISS sequence or structural similarity

Catalysis of the transfer of a myristoyl (systematic name, tetradecanoyl) group to a sulfur atom on a cysteine residue of a protein molecule in the reaction: tetradecanoyl-CoA + L-cysteinyl-[protein] = CoA + S-tetradecanoyl-L-cysteinyl-[protein].

Genes annotated directly (1):
- ZDHHC20 (zDHHC palmitoyltransferase 20): enables, EXP PMID:29326245; IEA

Genes annotated directly: enables, ISS; IEA (5):
ZDHHC15, ZDHHC17, ZDHHC2, ZDHHC3, ZDHHC7

Identifier: GO:0019705
Parent terms: is a myristoyltransferase activity; is a protein-cysteine S-acyltransferase activity
